Organism: Homo sapiens
Source: Enrichr library Jensen COMPARTMENTS
Set type: proteins located in a subcellular compartment
Resource: http://compartments.jensenlab.org/

Genes (16):
LUC7L LUC7L2 LUC7L3 PRPF39 PRPF40A PRPF40B SNRPA SNRPB SNRPC SNRPD1 SNRPD2 SNRPD3 SNRPE SNRPF SNRPG SNRPN

Gene list: U1 snRNP
